# hypertrophic cardiomyopathy 31

Organism: Rattus norvegicus
Source: Rat Genome Database disease ontology annotations
Evidence codes: ISO sequence orthology

A familial hypertrophic cardiomyopathy characterized by moderate to severe hypertrophy, high incidence of ventricular arrhythmias, extensive fibrosis, and frequent left ventricular dysfunction that has material basis in homozygous or compound heterozygous mutation in the TRIM63 gene  on chromosome 1p36.11.

Genes annotated directly (1):
- Trim63 (tripartite motif containing 63): ISO from OMIM; ISO from ClinVar PMID:22821932

Identifier: DOID:0061401
Synonyms: CARDIOMYOPATHY, FAMILIAL HYPERTROPHIC, 31; CMH31; familial hypertrophic cardiomyopathy-31; TRIM63-RELATED DISORDER
Parent terms: is a autosomal recessive disease; is a familial hypertrophic cardiomyopathy
